# NONMMUG008491

Organism: Mus musculus
Source: miEAA, NPInter mature

microRNAs (10):
mmu-miR-106a-5p, mmu-miR-106b-5p, mmu-miR-1224-5p, mmu-miR-140-5p, mmu-miR-17-5p, mmu-miR-20a-5p, mmu-miR-20b-5p, mmu-miR-6383, mmu-miR-876-5p, mmu-miR-93-5p
